# resistance to chemicals: absent (sodium acetate)

Organism: Saccharomyces cerevisiae S288C
Source: Saccharomyces Genome Database phenotype annotations

Genes whose perturbation gives this phenotype (1):
- RSP5 (NEDD4 family E3 ubiquitin-protein ligase): reduction of function, classical genetics PMID:29106511

Parent terms: is a resistance to chemicals: absent
